ZNF385B (zinc finger protein 385B)
Homo sapiens, ChEA3 tissue library, ovary

Content: genes co-expressed with the factor in samples of this tissue

Co-expressed genes (300):
CYP7A1, AGXT2, CCND2P1, MTND4P20, GLYAT, NR1I3, MOGAT2, HAO1, APOF, SLC38A4, SLC30A10, GBP7, C3P1, FETUB, FYTTD1P1, UROC1, PKLR, HJV, DBH, F11, ARSL, HRG, SRD5A2, C6, ADH6,
EPHX2, ACSM5, CIDEB, HAO2, F13B, AKR1C4, RDH16, SAA4, DPYS, ARG1, KHK, AFM, SLC28A1, NAT2, PROC, ABCB4, SERPINA1, HPR, SLC22A7, APOA5, ABCG8, LECT2, PFKFB1, MTARC2, RBP5,
CDO1, PAH, KLKB1, RP11-404G16.2, ADH1A, CPB2, NPC1L1, ADH1C, AC114812.5, INHBC, SLC22A1, C2orf72, CYP2D6, SMLR1, SARDH, F9, SLC10A1, ABCG5, A1CF, ITIH1, AMBP, GNMT, BCHE, DMGDH, KRT17P8,
ABCB11, ACSM2A, OIT3, PRODH2, GCGR, C8B, SLC2A2, HSD17B13, APCS, CLEC4G, GSTA2, SLCO1B1, NR1I2, C8A, UGT2B10, C9, GLYATL1, PROZ, SERPINA11, CPN1, ASGR1, TMPRSS6, GLS2, TTR, GS1-21A4.2,
C5, HABP2, AKR1D1, SLC25A18, CPN2, CYP2C8, CYP2C9, PGLYRP2, HPX, SLC22A10, BHMT2, ASPDH, G6PC1, BAAT, BHMT, DNASE1L3, SERTM2, COLEC11, LDHD, SERPINA6, ANGPTL6, PIPOX, TPPP2, CYP2A6, CYP4A11,
SULT2A1, EPPIN, ITIH4, HSD17B6, F7, CYP4A22, MASP2, CD5L, RBP4, ACOX2, ITIH2, HPD, UGT1A5, STAB2, ACOT12, GCK, GPLD1, ADH1B, CFHR5, SERPINA4, EHHADH, GC, FTCD, RP11-959F10.6, FAM149A,
ALDOB, ENOX1, SORD, APOA4, PCK1, LRRC3, PLGLA, CYP21A1P, GLYCTK, NR1H4, FBP1, SCGB2B2, AC004022.8, AMDHD1, HGFAC, VTN, TMEM220, ACSM2B, SLC17A2, ARL2BPP7, CTC-250P20.1, NLRP9P1, OR5W2, CTD-2651B20.5, AGT,
SLC35B4, SERPINA7, CYP39A1, MYZAP, MTTP, PLGLB2, TF, GATM, APOC1P1, ACADS, PLG, ABAT, UPB1, NEUROD6, PRKAB2, PA2G4P1, FCN2, PON3, HAL, LIPC, FDPSP3, TFR2, PZP, RP1-209B9.2, BCL2L15,
RP11-93O17.2, RP11-592N21.1, CHRNA4, AGXT, RP11-281B1.2, FCN3, KNG1, APOC4-APOC2, MAT1A, CYP4F2, RP11-35N6.6, APOA2, CTD-2301A4.1, GHR, RP11-666O2.4, TTPA, RORC, RP11-271K11.1, CYP2B6, PON1, UGT2B4, AKR1C8, STAT4, FMO3, MIA2,
ASPG, APOM, ABCC6, CTD-2014B16.1, UGT1A1, KRT18P15, HAAO, GNAT1, APOH, ADH4, CYP8B1, ALDH1L1, APOC3, IL3, ASGR2, FUOM, GYS2, AIMP1, SHF, ADAMTS13, APOC4, CYP3A4, CGNL1, KCNJ8, RP11-776A13.2,
GDF7, FGA, SLC6A1, ALDH4A1, SEC14L4, AC096949.1, RP11-500M8.6, NEFM, INS-IGF2, NR3C2, TAT, HEPN1, EHBP1, C4BPA, BOLL, CREB3L3, LBP, CH507-236L23.5, ITIH3, METTL15P1, PRG4, FGGY, FAM219B, KANK1, RP11-548H18.2,
MYRIP, F10, CFL1P5, AZGP1, CH17-53B9.2, RP11-324H7.1, MTUS2, AKAP7, NEIL1, GRM8, NR0B2, AKR7A3, PMS2, HYAL1, CSN3, SMYD1, VNN1, CFHR1, CLVS1, SLC25A47, SLCO1B7, NXNP1, RPL32P35, F2, IGFALS
